Organism: Homo sapiens
Source: miEAA, GO Annotations indirect mature

microRNAs (132):
hsa-miR-375-3p, hsa-miR-4728-5p, hsa-miR-627-3p, hsa-miR-3606-3p, hsa-miR-4474-3p, hsa-miR-200a-3p, hsa-miR-142-3p, hsa-miR-16-5p, hsa-miR-3154, hsa-miR-4778-3p, hsa-miR-9-3p, hsa-miR-6817-3p, hsa-miR-186-5p, hsa-miR-875-5p, hsa-miR-6777-5p, hsa-miR-124-3p, hsa-miR-221-3p, hsa-miR-543, hsa-miR-6785-5p, hsa-miR-1226-3p, hsa-miR-185-3p, hsa-miR-4755-3p, hsa-miR-374c-5p, hsa-miR-5692c, hsa-miR-31-5p,
hsa-miR-4516, hsa-miR-6787-5p, hsa-miR-1-3p, hsa-miR-6770-5p, hsa-miR-4768-5p, hsa-miR-149-3p, hsa-miR-506-5p, hsa-miR-3688-5p, hsa-miR-942-5p, hsa-let-7i-5p, hsa-miR-6809-3p, hsa-miR-7856-5p, hsa-miR-130b-5p, hsa-miR-155-5p, hsa-miR-513a-3p, hsa-miR-335-5p, hsa-miR-891a-3p, hsa-miR-338-5p, hsa-miR-190a-3p, hsa-miR-520g-3p, hsa-miR-655-3p, hsa-miR-5586-3p, hsa-miR-218-5p, hsa-miR-4765, hsa-miR-5692b,
hsa-miR-607, hsa-miR-663a, hsa-miR-548at-5p, hsa-miR-6883-5p, hsa-miR-1277-5p, hsa-miR-4753-3p, hsa-miR-2113, hsa-miR-3145-3p, hsa-miR-548l, hsa-miR-223-3p, hsa-miR-7108-5p, hsa-miR-4659a-3p, hsa-miR-512-5p, hsa-miR-532-3p, hsa-miR-370-3p, hsa-miR-3973, hsa-miR-7109-3p, hsa-miR-6875-3p, hsa-miR-122b-5p, hsa-miR-206, hsa-miR-4262, hsa-miR-3162-3p, hsa-miR-98-5p, hsa-miR-34b-5p, hsa-miR-7110-3p,
hsa-miR-214-3p, hsa-miR-520h, hsa-miR-101-3p, hsa-miR-3163, hsa-miR-885-5p, hsa-miR-4749-5p, hsa-miR-150-3p, hsa-miR-9-5p, hsa-miR-5010-3p, hsa-miR-7849-3p, hsa-miR-6813-5p, hsa-miR-4659b-3p, hsa-miR-181a-5p, hsa-miR-6873-3p, hsa-miR-656-3p, hsa-miR-744-5p, hsa-miR-3144-3p, hsa-miR-3179, hsa-miR-374a-5p, hsa-miR-3937, hsa-miR-369-3p, hsa-miR-34a-3p, hsa-miR-196a-5p, hsa-miR-200a-5p, hsa-miR-148a-3p,
hsa-miR-10b-5p, hsa-miR-6889-5p, hsa-miR-1908-5p, hsa-miR-4272, hsa-miR-6085, hsa-miR-338-3p, hsa-miR-181d-5p, hsa-miR-374b-5p, hsa-miR-183-3p, hsa-miR-34c-3p, hsa-miR-486-5p, hsa-miR-331-3p, hsa-miR-4656, hsa-miR-6833-3p, hsa-miR-34a-5p, hsa-miR-6878-5p, hsa-miR-181c-5p, hsa-miR-3658, hsa-miR-181b-5p, hsa-miR-4706, hsa-miR-26a-5p, hsa-miR-152-3p, hsa-miR-5703, hsa-miR-30a-5p, hsa-miR-624-3p,
hsa-miR-320a-3p, hsa-miR-8062, hsa-miR-5011-5p, hsa-miR-4255, hsa-miR-6083, hsa-miR-513c-3p, hsa-miR-4434

microRNA set: sympathetic ganglion development (GO:0061549)
